Organism: Xenopus tropicalis
Source: Gene Ontology annotations
Aspect: molecular function
Evidence codes: IBA biological aspect of ancestor; IEA electronic annotation

Genes annotated directly (2):
- nmrk1: enables, IEA; IBA
- nmrk2: enables, IEA; IBA

GO term: ribosylnicotinamide kinase activity
Catalysis of the reaction: beta-nicotinamide D-riboside + ATP = beta-nicotinamide D-ribonucleotide + ADP + H+.
Identifier: GO:0050262
Synonyms: nicotinamide riboside kinase activity
Parent terms: is a kinase activity; is a phosphotransferase activity, alcohol group as acceptor
